Organism: Caenorhabditis elegans
Source: WormEnrichr library GO Biological Process AutoRIF
Set type: genes linked to the term through PubMed papers that mention both

Genes (82):
aak-2 acr-16 act-2 akt-1 alkb-8 anmt-1 bli-1 catp-6 ceh-18 clec-160 cnc-2 col-121 daf-14 daf-15 daf-16 daf-2 daf-28 daf-3 daf-5 daf-7 daf-8 dat-1 djr-1.1 dlk-1 dop-1
dpy-17 dpy-31 egl-43 egl-45 elt-2 flr-4 gld-1 glh-1 glo-3 hbl-1 hlh-30 htp-3 hus-1 idhg-1 ifb-1 ifg-1 ins-1 ins-17 ins-18 ins-4 ins-6 ins-7 ist-1 lag-2 lig-4
lin-3 lin-41 mec-4 mek-1 mes-1 mev-1 mlt-7 nab-1 nhr-1 nhr-25 nhr-67 nhr-8 nlp-30 nprl-2 pdr-1 rho-1 rict-1 rpt-6 set-1 set-16 set-2 sgo-1 skn-1 smc-3 smo-1
sod-3 sqt-3 ssu-1 sup-26 ulp-1 unc-13 unc-3

Gene set: regulation of protein secretion (GO:0050708)
